dendrite terminus
Caenorhabditis elegans, Gene Ontology annotations

A structure at the distal end of a dendrite adapted to carry out a specific function, e.g. dendriole.

Identifier: GO:0044292
Synonyms: dendrite terminal; terminal specialization of a dendrite
Parent terms: is a cellular anatomical structure; part of dendrite
Child terms with annotated genes: dendritic growth cone (1)
Aspect: cellular component
Evidence codes: IBA biological aspect of ancestor; IDA direct assay

Genes annotated directly (6):
- unc-47 (Vesicular GABA transporter): is active in, IBA
- ajm-1 (Apical junction molecule;Apical junction molecule ajm-1): located in, IDA (part of AFD) PMID:25335890
- bbs-8 (Tetratricopeptide repeat protein 8): located in, IDA (part of AFD) PMID:25335890
- tram-1 (Translocating chain-associated membrane protein): located in, IDA (part of AFD) PMID:25335890
- mksr-2 (B9 domain-containing protein 2): located in, IDA (part of AFD) PMID:25335890
- mks-6 (C2 domain-containing protein): located in, IDA (part of AFD) PMID:25335890

Further genes annotated to more specific terms (1):
arl-13
